# MAP3K1 (mitogen-activated protein kinase kinase kinase 1)

Organism: Homo sapiens
Source: KEA3, ARCHS4.coexp library
Content: genes co-expressed with the kinase across public RNA-seq samples

Co-expressed genes (300):
ABCA7, ACAP2, ACTR2, ADCY7, ADGRE1, ADGRE3, ADGRE5, AHNAK, AKAP13, AKNA, ALOX5, ANKRD13A, ANKRD44, AOAH, APAF1, APBB1IP, APOL6, ARAP1, ARHGAP25, ARHGAP30, ARHGAP4, ARHGAP45, ARHGAP9, ARHGEF1, ARRB2,
ATG16L2, ATM, ATP11B, ATXN7, BACH1, BANK1, BCL2, BIRC6, BLTP1, BTN3A1, CARD11, CARD8, CASP1, CASP8, CBL, CCDC88B, CCDC88C, CCR2, CD1D, CD37, CD53, CDC42SE1, CDKN1B, CFLAR, CFP,
CHST11, CHST15, CIITA, CLEC12A, CLEC7A, CORO1A, CPPED1, CR1, CSF2RB, CTSS, CXCR4, CYBB, CYLD, CYTH1, CYTH4, CYTIP, DCAF12, DDX17, DDX60L, DENND3, DICER1, DMXL2, DOCK10, DOCK11, DOCK2,
DOCK8, DPYD, E2F3P1, EHBP1L1, ELF1, ELK4, EMB, EP300, EPB41, ERBIN, ETS1, EVI2B, FAM53B, FAM78A, FCGR2C, FCMR, FCN1, FCRL1, FGD2, FGD3, FGL2, FGR, FLI1, FMNL1, FPR2,
FRAT1, FYB1, GCA, GIMAP4, GIMAP8, GLT1D1, GMIP, GNA13, GPCPD1, GPSM3, GRK2, GRK6, GVINP1, HCK, HCLS1, HERC1, HIPK1, HLA-A, HLA-E, IGF2R, IKZF1, IL10RA, IL16, IL17RA, IL4R,
IL6R, IL7R, INPP5D, IQGAP1, IRAK3, ITGA4, ITGAL, ITGB2, JAK2, JAML, KAT6A, KDM7A, KIAA0040, KLF13, KLF2, LAPTM5, LCP1, LCP2, LFNG, LILRA1, LILRB2, LIMD2, LNPEP, LRRC25, LRRK2,
LYN, LYST, LYZ, MAP3K2, MAP3K3, MARCHF1, MARCHF8, MARF1, MBNL1, MBNL3, MCL1, MCTP2, MED13L, MEFV, MEGF9, MKRN1, MNDA, MPEG1, MSL2, MXD1, MYO1F, MYO1G, MYO9B, NAIP, NAMPT,
NBEAL2, NCF2, NCOA4, NHSL2, NIBAN1, NIN, NLRC3, NLRC4, NLRC5, NLRP1, NOTCH2, OGFRL1, OSBPL8, P2RY13, P2RY8, PARP14, PARP8, PARVG, PCF11, PCNX1, PDE7A, PICALM, PIK3AP1, PIK3CD, PIK3CG,
PIK3R5, PLBD1, PLCB2, PLCL2, PLEKHA2, PLXNC1, PNRC1, PPP4R3A, PREX1, PRKCB, PSD4, PTBP3, PTPN6, PTPRC, PTPRJ, RASA3, RASGRP2, RASSF2, RASSF3, RASSF5, RBL2, RCSD1, RELT, RESF1, RIC1,
RICTOR, RIN3, RIPOR2, RNF149, RNF169, RNF213, SAMD9L, SAMHD1, SELL, SEMA4D, SETX, SF3B1, SH3BP2, SIRPB1, SIRPB2, SLC12A6, SMAP2, SMCHD1, SMCR8, SMG1, SMG1P1, SNRK, SNX18, SORL1, SOS2,
SP1, SP110, SP140, SPG11, SPOPL, SSH2, STAT5B, STAT6, STK10, STK17B, STK4, SUN2, SYK, SYNE3, TAGAP, TBC1D10C, TCF7, TCP11L2, TEP1, TET2, THEMIS2, TLE3, TLR1, TLR4, TLR6,
TLR8, TMC6, TMC8, TMEM154, TNFRSF10C, TNFRSF1B, TRAF3IP3, TRANK1, TRIM22, TRIM38, TUT7, TXNIP, USP15, UTRN, VCAN, VNN2, VPS13C, WAS, WDFY4, WDR26, WIPF1, XPO6, XRN1, ZBTB34, ZDHHC20
